Organism: Homo sapiens
Source: Harmonizome dataset PFOCR Pathway Figure Associations 2024
Set type: pathway
Association: protein-pathway associations extracted from figures in published literature
Measurement: association by literature curation

Genes (7):
- FAS (Fas cell surface death receptor)
- STAT3 (signal transducer and activator of transcription 3)
- BCL2 (BCL2 apoptosis regulator)
- VEGFB (vascular endothelial growth factor B)
- MYC (MYC proto-oncogene, bHLH transcription factor)
- VEGFC (vascular endothelial growth factor C)
- JAK2 (Janus kinase 2)

Gene list: PMC10816780__F15
Transgenerational Transmission of 2,3,7,8-Tetrachlorodibenzo-p-dioxin (TCDD) Effects in Human Granulosa Cells: The Role of MicroRNAs (Pathway Figure Optical Character Recognition, )
Study: PMC10816780
Link: https://pfocr.wikipathways.org/figures/PMC10816780__F15.html
